response to magnetism
Homo sapiens, Gene Ontology annotations

Any process that results in a change in state or activity of a cell or an organism (in terms of movement, secretion, enzyme production, gene expression, etc.) as a result of a magnetic stimulus.

Identifier: GO:0071000
Synonyms: response to magnetic stimulus
Parent terms: is a response to abiotic stimulus
Child terms with annotated genes: cellular response to magnetism (1)
Aspect: biological process
Evidence codes: IEA electronic annotation

Genes annotated directly (1):
- SOD2 (superoxide dismutase 2): involved in, IEA

Further genes annotated to more specific terms (1):
- ASCL1 (achaete-scute family bHLH transcription factor 1)
